# UUUCCUG

Organism: Gallus gallus
Source: miEAA, miRBase Seed family mature

microRNAs (2):
- gga-miR-7466-3p
- gga-miR-7481-5p
